Gene set: TOM1
Species: Saccharomyces cerevisiae
Database: YeastEnrichr library PPI Hubs BioGRID 2018
Set type: interaction partners of the named gene

Genes (557):
ABP1, ACB1, ACC1, ACT1, ADE3, ADH1, ADO1, AHK1, AHP1, AIM21, ALD6, ANP1, APE3, AQY3, ARB1, ARC1, ARG5, ARO2, ARO8, ARX1, ASC1, ATP1, ATP14, ATP15, ATP2,
ATP7, BFR1, BFR2, BMH1, BMH2, BOL2, CAM1, CBF5, CCR4, CCT2, CCT3, CCT4, CCT5, CCT6, CCT7, CCT8, CDC1, CDC19, CDC33, CDC48, CDC6, CDC60, CHA1, CHC1, CHS5,
CLC1, CLU1, CMD1, CMR1, COP1, COR1, CPR1, CRP1, CTS2, CUE2, CUE4, CYS3, DBP2, DBP3, DDR48, DED1, DED81, DEF1, DHH1, DIA2, DIP2, DNF1, DPS1, EBP2, ECM1,
ECM33, EDE1, EFB1, EFT1, EGD2, ELM1, ELO3, EMG1, ENO1, ENO2, EPO1, ERB1, ERV46, ESS1, EST1, FAS1, FAS2, FBA1, FKS1, FMP27, FMP48, FPR1, FPR3, FPR4, FRS1,
FSH3, FUN12, GAR1, GAS1, GBP2, GCD1, GCD11, GCD6, GCN1, GCN3, GEP3, GFD1, GGC1, GIP3, GND1, GNP1, GPH1, GPM1, GPP1, GRX7, GSC2, GSR1, GUK1, GUS1, HAS1,
HCA4, HCR1, HEK2, HHF1, HHF2, HHT1, HHT2, HOC1, HSC82, HSP10, HSP104, HSP12, HSP26, HSP42, HSP60, HSP82, HTA1, HTB1, HXK2, HYP2, IES2, ILS1, ILV5, IMD3, IMD4,
IPP1, IRA2, IST2, ISW1, JIP4, KAP123, KAP95, KAR2, KGD1, KGD2, KRE33, KRE6, KRI1, KRR1, KRS1, KTR3, LAC1, LAG2, LAT1, LEU1, LEU9, LHP1, LPD1, LRP1, LSG1,
LSP1, MAE1, MAK11, MAK21, MAP1, MBF1, MCR1, MDM38, MES1, MET6, MIR1, MIS1, MKT1, MLC1, MLP1, MMF1, MNN10, MNN11, MNN9, MPP10, MRH1, MRT4, MRX18, MRX4, MTR4,
MUB1, MYO2, MYO4, NAB2, NAN1, NAP1, NEW1, NGG1, NHP2, NHP6B, NIP1, NOG1, NOP1, NOP10, NOP12, NOP13, NOP16, NOP2, NOP4, NOP56, NOP58, NOP6, NOP7, NPL3, NRP1,
NSR1, NTA1, NUG1, NUM1, NUP100, NUP2, NUS1, OCH1, OLA1, OYE2, PAB1, PDA1, PDB1, PDC1, PDI1, PDX1, PEP4, PET9, PFK1, PFK2, PGI1, PGK1, PGM2, PHB2, PHO8,
PHO84, PHR1, PIH1, PIL1, PIN3, PMA1, POL5, POR1, PRB1, PRE10, PRE3, PRE5, PRE7, PRE8, PRE9, PRP31, PRR1, PSA1, PST2, PUB1, PUF3, PUP2, PUP3, PXA2, QCR2,
RAD53, RET2, RFA1, RFA2, RFA3, RIB1, RIM1, RIX1, RLP7, RNQ1, RPA12, RPA135, RPA190, RPB11, RPB2, RPB3, RPB4, RPB8, RPB9, RPC10, RPC19, RPC40, RPF2, RPG1, RPL10,
RPL11A, RPL12A, RPL13A, RPL13B, RPL14A, RPL14B, RPL15A, RPL16A, RPL16B, RPL17A, RPL17B, RPL18A, RPL19A, RPL1A, RPL20B, RPL21A, RPL22A, RPL23B, RPL24A, RPL24B, RPL25, RPL26A, RPL26B, RPL27A, RPL28,
RPL2B, RPL3, RPL30, RPL31A, RPL31B, RPL32, RPL33A, RPL34B, RPL35A, RPL36A, RPL36B, RPL37A, RPL37B, RPL38, RPL39, RPL40A, RPL42A, RPL43A, RPL4A, RPL4B, RPL5, RPL6A, RPL6B, RPL7A, RPL7B,
RPL8A, RPL8B, RPL9A, RPL9B, RPN1, RPN10, RPN11, RPN13, RPN2, RPN6, RPN7, RPN8, RPO21, RPO26, RPP0, RPP1A, RPP1B, RPP2A, RPP2B, RPS0B, RPS10A, RPS11A, RPS12, RPS13, RPS14A,
RPS14B, RPS15, RPS16A, RPS17A, RPS18B, RPS19A, RPS1A, RPS1B, RPS2, RPS20, RPS21A, RPS21B, RPS22B, RPS23B, RPS24B, RPS25B, RPS26A, RPS27A, RPS28A, RPS29A, RPS3, RPS30B, RPS31, RPS4A, RPS5,
RPS6A, RPS7A, RPS7B, RPS8B, RPS9B, RPT1, RPT2, RPT5, RPT6, RQC1, RQC2, RRP1, RRP5, RRP9, RSA3, RSP5, RTC1, RTN1, RVB1, RVB2, SAC6, SAH1, SAM1, SBP1, SCL1,
SCP160, SCS2, SEC18, SEC21, SEC24, SEC27, SEC31, SEC4, SEC53, SEC66, SEC7, SED5, SEM1, SGT2, SHM1, SHM2, SHO1, SKP1, SKY1, SLC1, SLK19, SLO1, SMD2, SMX3, SND1,
SND3, SNL1, SNU13, SOD1, SPA2, SPF1, SPO21, SPT16, SPT4, SPT5, SRO9, SRP1, SRV2, SSA1, SSA2, SSA4, SSB1, SSB2, SSC1, SSE1, SSN3, SSO2, SSS1, SSZ1, STE20,
STI1, STM1, STP1, SUI2, SUI3, SUP35, SUP45, TAL1, TCB3, TDA4, TDH2, TDH3, TEF1, TEF4, TFG1, THS1, TIF1, TIF3, TIF34, TIF35, TIF4631, TIF6, TKL1, TMA19, TOM1,
TOM22, TPI1, TPM1, TRA1, TRM1, TRR1, TRX1, TRX2, TSA1, TUP1, TYS1, UBI4, URA2, USO1, UTP13, UTP14, UTP18, UTP21, UTP4, UTP8, VAS1, VMA1, VMA10, VMA2, VMA4,
VPS3, VTC3, VTC4, WBP1, XRN1, YCK3, YCR043C, YDJ1, YDL124W, YEF3, YER121W, YER138C, YGP1, YGR054W, YHL008C, YHM2, YJR027W, YJR056C, YMR265C, YNL208W, YOL097W-A, YOL103W-B, YOR1, YOR142W-B, YPL257W-A,
YPR089W, YPR137C-B, YPR158W-B, YRA1, YTM1, ZEO1, ZUO1
